# glutathione binding

Organism: Danio rerio
Source: Gene Ontology annotations
Aspect: molecular function
Evidence codes: ISS sequence or structural similarity

Binding to glutathione; a tripeptide composed of the three amino acids cysteine, glutamic acid and glycine.

Genes annotated directly (1):
- lancl1 (LanC antibiotic synthetase component C-like 1 (bacterial)): enables, ISS

Identifier: GO:0043295
Parent terms: is a anion binding; is a modified amino acid binding; is a oligopeptide binding; is a sulfur compound binding
